Organism: Homo sapiens
Source: Harmonizome dataset Allen Brain Atlas Prenatal Human Brain Tissue Gene Expression Profiles
Set type: tissue
Association: gene-tissue associations by differential expression of gene across tissues
Measurement: gene expression by microarray

High expression (1618):
TMEM216, ILK, SLC2A8, MOCOS, FABP5P3, MMP15, RRP8, N4BP2L1, FGFR3, FABP5, AZIN2, EEPD1, ZKSCAN3, PEA15, EGF, TEC, SLC44A2, EVC2, JAM3, FAHD2A, THSD1, LRRC37BP1, GNPDA1, CDO1, CELSR1,
MYO10, DHRS4, VOPP1, TNFRSF19, GPC4, GSTK1, NEK6, MT2A, CCS, KLHL30, ATF6, RNF213, RAB21, CNPY4, SULF1, OBSL1, IRAK3, ACP3, LRIG1, PALLD, MGC70870, DIPK1C, IFT43, KCNN3, CA3,
KRTAP13-2, FAHD2B, GALM, INTS14, DAG1, H1-6, P3H4, ACTMAP, MEPCE, SRSF6, MTTP, FAM182A, VANGL1, ECHDC2, RFXANK, KCTD19, OAF, SLC16A12, PPIF, FAXDC2, HVCN1, TAGLN2, TIMM10B, SEMA5B, ANKRD13C-DT,
RHOA, AGTRAP, OR5T3, PARD3B, TRIM5, FZD8, LTBP1, PRKCQ, PSPH, REXO2, SALL2, PLPP3, TAB1, NAXE, BBS2, MSTN, ARHGEF40, CNGA3, ASTN1, RTL10, OR7G1, UNC45A, LFNG, APLF, DCDC1,
PGM2, BRAT1, RASSF3, TKTL1, CNTFR, DXO, TTYH1, PPM1K, CHST14, TLCD3A, CCDC121, HES1, SGK3, MAPK1, SNCAIP, SOX2, CD81, DNPEP, PLEKHA7, DOCK8-AS1, TST, PSAP, C1orf35, PABPC1L, TAP1,
MAN2A2, KCNQ1DN, METAP1D, MLC1, CDAN1, SPTSSA, PBXIP1, OR4C45, TRIP6, P4HB, PRDM16-DT, DELE1, GPR50-AS1, VCL, LRP5, TTC23, ADHFE1, MFAP4, SERTAD3, SPARC, FNDC1, DDIT4, RMDN3, SFRP2, MAP2K6,
PDPN, DHRS4L1, RIPOR3, CRYAA, CAT, DDX54, TOB1, FOXJ1, PLEKHG4, HYI, NFKB1, GLI3, ERBB2, DMRT3, FRG2, FSTL1, GSTO2, APOM, METTL25B, HERC6, PDIA4, CCDC74A, COL11A1, MARVELD1, ACP6,
CRYL1, NUDT7, FKBP10, FGFBP3, ABCD4, PAXIP1, THYN1, IQGAP2, ARSL, H2AX, TMEM248, EIF3J-DT, OTOS, GCAT, CD59, RELL1, E2F5, COL4A6, SLC25A18, GCN1, SERTAD1, ZHX3, ZCWPW1, CAPN9, LOXL4,
FMO5, CLU, RNF130, LACTB2, TFAP2C, NT5C, ITGA2, XDH, CTBP2P4, ZCCHC3, DTYMK, VMA21, CDC14C, SAXO6, HAPLN1, MAST4, PTTG1IP, CHST3, SREBF1, BTD, GLYAT, CPT2, DDX60L, GEM, MAT2A,
LIPG, PRDM16, CCDC74B, CASP7, ATP1A2, SNRPD3, PLXNB1, SCRIB, DHRS3, PDGFRB, CBR1, GPC1, TSEN34, EMC4, PALS1, PSKH1, HNRNPKP3, PLAT, H6PD, SDC4, GINS1, WDR73, PHLPP1, PARS2, UNC119B,
COL9A1, NOP9, FAM114A1, MT1A, EFHC2, TUBD1, LAMB2, RADX, ITGA7, SOX6, UNK, NUDCD2, ACTN1, CFAP70, MT1B, NUP210L, TCTN1, GPR39, ZBTB25, LPCAT1, LRP4, DNMBP, RFT1, NUP210, FES,
EP400P1, AKR7A2, YIF1A, TXNRD3, TMEM98, POMT2, OTX1, MTHFD1, DDB1, MICA, RAB36, VIM, LRIG3, LOC728533, PHF19, CMKLR2, ATP1B2, TOB2, DNAAF19, SLC41A1, PSME1, JPH1, CSTB, LPAR4, RAD51C,
CCN1, TMEM35B, EFNA4, TADA2A, CBY1, SORD, SHMT1, LMF1, POLD3, GINS4, NUAK2, CRTC2, FAS, TP53I13, LY6S-AS1, MPDZ, CFAP73, OR52N5, CIMIP2C, BTG2, COG2, TTC7A, CDH20, CCNF, ECI2,
DDR1, FZD2, TMBIM6, TULP3, EVA1C, PCGF5, OGFOD2, SLC15A2, TGIF2, MDFIC, ATP10D, SYAP1, SUGCT, ABCG1, GLB1L, OR7E24, RCC1L, INTU, DENND2B, RILPL2, TFPI, CEACAM22P, DENND6A, ABCD3, CFAP418,
LRRC17, GCNT4, FADS1, TMEM132B, IL13RA2, DYNC2I2, TRAF3IP2, C10orf67, THOP1, TPRA1, SNAPIN, CEMP1, TACO1, ADGRG1, TSC22D4, MTARC2, LOC149351, NR2E1, LDLRAP1, TCEAL9, LIPN, CDC42EP4, PNP, IFNGR1, UBXN10,
GATA6, SDF4, ATPAF2, POFUT2, ERLIN2, PRR34, SPAG8, NAPEPLD, RBM22, GAL3ST4, MDK, ASB3, TRIM21, CTSF, ANKRD35, ALDH9A1, COL27A1, FUBP3, CFAP161, OAT, CDIN1, CDC25B, PLCE1, U2AF1, PDE6B,
FAN1, PLIN3, GOLM1, AXL, SFRP1, SOX21, CCDC47, TRIM25, ABCB6, HMGN2P46, MT1X, HES5, SLC2A10, ACADVL, PHGDH, COMMD4, SCHIP1, ABHD3, CHAF1B, PARP1, DNAAF5, MED11, GLI2, SHROOM3, C1orf56,
CNN3, PRAG1, PGGT1B, FRYL, OTUD7B, WDR5, PHYHD1, FBXO32, FAM111B, SPMIP2, LOC100287728, SOX9, USP30-AS1, CTDSP2, CKS2, KIF1B, CIB1, GLDC, FBXO17, C19orf18, TSPO2, MCM4, VEGFA, USP40, AJUBA,
C2orf72, CHKA, PAG1, HSD17B1, PSMB1, ARVCF, HTRA1, FNTB, SERPINB13, CNMD, YAP1, LRGUK, PHF11, SUOX, SCRN1, RPS6, PABIR2, ENKD1, PITPNC1, TJAP1, EFHD1, TEKT1, GRAMD4, SLC25A43, CASP6,
MCUB, NOTCH2, GPC6, GATM, PRKCQ-AS1, AKR7L, HMGN2P15, DARS1, HEPACAM2, ID4, CENATAC, GULP1, DNAJC1, LDLRAD3, SLIRP-OT1, STOM, LIX1L, FLNA, CNNM3, UFL1, PPARA, DCANP1, CHDH, SPECC1, SLC49A4,
RLN2, ACAD10, MTMR11, FKBP14, MAMDC2, SEC61A1, JUN, TSPAN31, OMA1, LRRC57, HNRNPC, APH1B, ARFIP1, FLOT2, ZNF227, PTCD3, SLC9A3-OT1, TBC1D1, LAPTM4B, COG7, PRDX6, SNX31, ST8SIA1, CFAP300, HEMK1,
ADAM15, MGARP, CPSF7, TGFB1I1, CFAP43, SELENOH, ATP6AP1L, RIT1, TCIM, ZHX2, CRB2, LOC728819, TMEM107, PCSK6, BHLHE40, COMT, COL5A1, NECTIN2, LOX, MCM2, OR2A9P, RHEX, FGGY, TNIP2, TMEM231,
TMPRSS5, VEPH1, OGFOD3, ATP13A4, WWC3, KCNJ13, CSH2, SLC26A7, CHID1, NACC2, SMPD2, TMEM218, MEGF10, FANCD2, CREB5, PNRC1, PTPRQ, APEX2, CSRP1, LIN54, DRC1, HEATR5A, SYT11, MAN2C1, FBXO43,
INSIG1, CLXN, PTN, GCDH, TMEM129, ECI1, DNPH1, RSRC2, PNRC2, PSMA8, RER1, MLEC, CCDC149, SLC2A12, NR1H3, ABTB2, ESPL1, SMAD3, MIR9-1HG, SZT2, HDAC1, NHERF1, MRPL58, ZNF395, SLC47A1,
TP53, KHNYN, SIN3A, BGLAP, LRP2BP, DNAH9, FANCG, C7orf57, GNG12, ALYREF, PELI2, BTN2A3P, WBP4, STX10, UROD, GEMIN4, PRDX4, PTPRZ1, MOS, ALG1L1P, AK2, ISCA2, PIH1D2, ARHGEF6, ACAP2,
EREG, ADGRV1, FUCA2, MTM1, DHTKD1, LRRC58, REEP4, ATRAID, SALL1, CLEC2D, GALK1, DNALI1, LIPT2, ENPP3, CCDC88B, LDLR, ITGA6, JAM2, FBLN7, TFCP2, ARL13B, VPS37B, PLTP, NR2F1, RPL8,
MTF1, MANSC1, ATG2A, DSN1, JADE1, NPEPL1, MIR924HG, APOBEC3B, NELFE, LRRC1, SDF2L1, MBNL3, DEPDC4, PRKD2, NSUN7, LRRC74B, CLMB, RFC2, LAMTOR5, ZNF662, CATIP, PFKFB3, CTBP2, GLT8D1, CFAP144,
FAM199X, C1R, KIF13A, TMEM254, SRRT, PIGG, SAXO4, LOC389895, CYP39A1, KRT5, RASSF10, MTMR10, TRAIP, CYFIP1, RIMOC1, SDHD, PHF13, WDR49, IRF1, RDM1, HACL2, EVA1A, CKLF, S1PR1, HS1BP3,
CKS1BP6, BCAN, TRAPPC6A, ZBTB3, INHBB, PUF60, P3H2, MIR9-3HG, ANXA5, ACSS3, SGSH, RNF114, SPATS1, ATP2B4, RFC1, IKZF2, IMPDH2, DERL3, DET1, SERPINB6, SCRG1, ARHGEF39, ALG1, ABHD4, RELA,
MCL1, QPRT, SNRNP200, ORAI3, CHLSN, ABCC4, CENPM, MCM7, DDX11, NDUFA7, SAMD9, FBXL7, CD58, TIMP1, PLCD1, MT1G, ECRG4, HEBP1, RPA2, PEX11A, CDH23, RFX2, ANKFN1, WASHC2C, PLIN2,
GDPD2, FGD3, MAP2K5, RCCD1, ZXDB, SLC16A9, HLA-A, CYP4V2, LITAF, PER3, RNA28S5, PGM1, DIAPH3, MRC2, MLH1, DGKK, SMO, DPM3, HSPA1A, BTN3A2, MYOZ1, ZNF44, ZNF318, FAM74A4, GGACT,
DOCK1, CAPS, SRI, CTH, SLX1A, OR7E156P, CCDC8, NXPE2, IFI27L2, CLNS1A, SEC16B, NMNAT1, MUC21, ADGRG6, PPCDC, GOLIM4, NIM1K, TRMT5, HMCES, C19orf44, TCTN3, GRHPR, NCAM1, IRF7, RPA1,
QTRT2, SLC27A1, GATAD1, SAPCD1, XKR8, MCM3, TTC12, INPPL1, TXNDC12, LHX2, LRRC43, OIP5, TPTE2P6, ENKUR, ELOVL1, P2RX4, DNAI1, TRAF3IP2-AS1, RIBC2, CD63, SLC15A4, GLIS3, WSCD1, CHD1L, PDLIM7,
DRG2, TTYH2, CCDC174, SH3RF1, MYO3A, PDGFD, NME6, ARMC3, DPY19L4, FAM181A, SLC25A35, LRRC3B, GJB6, MIS18A, ZMYND12, EPHX2, PTPMT1, SPTLC3, LOC100133150, PDLIM4, UBP1, BMP6, ZFP36L2, CYP27C1, C22orf15,
APOBEC3C, RNF26, MRPL57, SLC35A4, NOTCH1, ASAP3, TTLL4, CIMIP6, FAM107A, GLYATL2, SLITRK2, KCNE3, HADHB, ZNF432, MKS1, MAGT1, SLC43A3, CENPK, MASP1, WDR93, BCL2L14, NPHP3, EFEMP2, ACY1, DRC7,
BCL2L12, HMGCL, CDT1, APBB2, LOC400756, SCN7A, TRIP10, ZNF474, TIGD6, DBF4, SLC25A20, PPP1R42, RGS22, OXNAD1, ADGRA3, PSRC1, TTC38, GLG1, GSC, FIP1L1, LRRC10B, OAS3, VMAC, MCM6, CKB,
NCAPD3, THNSL2, EIF2D, FGF14-AS2, HEY1, REPIN1, ATP6V0E1, HSPE1, GPR137B, GPM6B, CARMIL1, PIK3C2B, SASS6, NME4, NOTCH3, PRTFDC1, TNFAIP8, RAB34, LOC401131, CD99, PPT1, POFUT3, GHDC, TYMS, SAMD9L,
ERAP1, C1orf141, SLC30A1, NCSTN, MACROH2A1, DAD1, AIF1L, NPC2, PDK4, C6orf89, JPT2, MSI2, PSMB8, TPP1, L3HYPDH, LAMA3, RNF135, ASXL1, PSENEN, PTBP1, RIBC1, FN3KRP, CAPSL, RUFY1, RSPH14,
NXPE1, MYORG, CMTM5, FAM3A, AQP6, SPEF1, TTC31, SFXN5, UPF1, FKBP9, CCDC22, ELAC2, IL36A, ACADS, RAB32, PDLIM2, PLEKHJ1, TLR3, JMJD6, SRRM1, GSTM5, TRMT2A, SKA1, DNAAF8, ADAM17,
COL4A5, MMP2, GYPC, DUSP10, RECQL5, DNAI3, CMTM3, POLG, SCRN2, LCE1B, CCDC89, OR10A2, C1orf226, USP39, HSPD1, GGTLC2, PDLIM3, ZC2HC1C, AGBL2, LOC100268168, TOE1, SOX2-OT, GAL3ST2, MTAP, ERAP2,
FAM74A1, RBBP9, MAGOH, ZNF101, POLD1, GNGT2, TNC, XRCC6, CAPN2, PARP9, CTNNA1, ANKHD1, SAA4, LOC729839, SLC5A1, EIF4A3, SPEN-AS1, DMRTA2, SLC39A8, DNAI4, RAB25, KCNU1, WARS2, SELENOO, TANGO6,
TMCO4, NPCDR1, BBS1, FRS2, C1orf94, PRKD1, LIPA, ZNF438, SP110, NOTCH4, IFI6, CDCA7, ZSCAN5A, NEBL-AS1, PTH2R, KBTBD12, ATP9B, CFAP276, NEURL3, IL17RC, NMRK2, SPMIP6, ZCRB1, ARL6IP6, C1RL,
PDCL3, SOCS1, ERF, CA14, RBM23, MRPL45P2, CTDSP1, AKR7A3, MSH5, GSTM1, SEPTIN2, SHCBP1, PDIA6, CDC14B, SPATA42, CENPF, PPP1R36, SLC15A3, AAMDC, UNC5CL, HMGN2, NID1, NCAPD2, RRS1, IL33,
INPP1, DHX40, TMEM179B, TBL2, NUP43, SLC1A3, B9D2, RAN, SUV39H2, TJP2, SELENON, LOC440181, ZNF337, DEPDC1, NAGA, APOBEC3G, GNPTG, FAM111A, HIBCH, POGLUT2, SEPTIN10, TRIL, TMEM67, PIGO, EGLN3,
CABCOCO1, TMEM217, ACOX1, TMEM47, ACSS1, TIMELESS, CAPG, PIP5K1A, CHRDL2, ARAF, PLD2, TMEM115, DDX60, CPXM1, DTX3L, LINC00052, TEAD1, LRP10, TMEM147, LCA5L, ZFP36L1, CIBAR2, ZNF80, CFAP52, TBL1Y,
GSTM4, HEXB, LZTFL1, EPHB4, RFX4, HINT2, TMEM42, STON2, ZNF691, RAB8B, C8orf58, OR7E36P, MALSU1, PM20D1, MZB1, DHRS4-AS1, LRRC23, EFCAB11, WEE1, SOX3, LOC643387, P3H1, H2AZ1, OPLAH, IL12A,
PLOD2, MT1L, CARINH, KIF7, CCDC190, BBX, GEMIN5, IFIH1, ODAD2, FJX1, DYNLRB2, EFCAB14, CDK4, LRCOL1, CDKN2C, S100PBP, TSPAN6, CWF19L1, LGALS3BP, SPAG6, SKA3, TM9SF1, CALD1, DAXX, LOC729088,
PMVK, SPRED1, RLN1, MBD6, C11orf16, HDAC6, APTX, WDR19, WASHC5, KPNB1, MDC1, RFX5, CHRAC1, PLOD1, USP28, FAM117A, RAD54B, PHLDA1, RPLP0P2, PMF1, DOLK, RAD51, MESD, MPST, TEX19,
GINS2, OSTC, GTSE1, TBC1D2B, CCDC81, MAGOHB, SLC25A5, RPS6KB2, ZCCHC9, PTGER4P2-CDK2AP2P2, CNTLN, GCFC2, SF3B5, LTA4H, RAB9BP1, SAP30, MORC4, HASPIN, CEP89, TMEM18, SNX33, QKI, BIRC5, RPP25L, EXT2,
IFT172, POFUT4, VGLL4, FANCA, TCF7L1, ZBED3, KNL1, ERLN, WDR27, CTSL, MYCBP, ACTR3B, DKC1, SLC25A21, AK7, ZNF839, MAK, YTHDF3, PAXIP1-AS2, TWSG1, TMTC4, MED14, RBMX, NCKIPSD, SNX8,
WDR24, GPX7, CCNY, TOR3A, MX1, FAM53A, TBC1D22A-AS1, HSPE1P7, MIR1915HG, TEX26, ERCC6L, DUT, PTRH1, TEX30, CYBRD1, MED28, CCDC127, BCKDHB, H1-1, NINJ1, RNFT2, ARHGAP17, KIF22, LZTS2, SUV39H1,
SSRP1, NADK2, SPG11, ERP27, POU3F4, HAPLN3, BAG3, RSRP1, PAICS, IRAK1BP1, MAT2B, MOV10, SMAD5, LRRC34, NFE2L2, ARHGEF26, TK1, NKAIN3, EXOSC2, MBOAT1, CALU, CIMAP3, SRRM2, LIG1, CBL,
ABHD14B, SRGAP3, CCN4, TSN, TRMT112, CTNS, UBAC2, EZR, NHLRC2, ANXA6, MSRB1, ACCS, MOCS1, OTULIN, EIF4E2, DARS2, RNASEH2A, LRTOMT, CFAP126, PHTF1, TMEM243, TMEM184B, SPATA24, DCAF8, EEF1AKMT1,
CMTM6, AVIL, PPP1R35, SETD1B, LOC150776, PCYT1B, KCNJ10, LOXL1, FAM120C, GMNN, KLF3, REST, SMC2, RPA3, RP2, ATP1A1-AS1, MYO6, LSM1, SLC13A3, BTN2A2, DHCR24, CLCC1, ZSWIM8, ANGEL1, BTG3,
RARRES2, UQCC3, BRCA2, FAM167A, KIF4A, TYK2, NKAP, ANXA7, SLC35D2, ZNF219, ELMOD2, TMEM116, H3P6, ITGB8, SLC30A6, SPR, ZFP91, VSIG10, KRTCAP2, NUDT9P1, RTCB, AAAS, LRRC71, FAM171B, DOCK8,
RBMXL2, POLR2J, CDC45, OTUD1, CETN2, DRC10, ZIM2, MRPL53, PCNA, JAG1, TPX2, CXCR4, KCNH7, WASF2, LURAP1, IMPACT, TBX19, STOML2, TICRR, HCG22, ELL3, GSTP1, ITGAE, PHIP, IDH2,
TEAD3, MACIR, EML3, LOC100132831, MTRFR, CIMAP1B, SCARA3, LBR, HSP90B1, ZNF511, NRARP, LOC100129034, SPICE1, TGDS, KLHL27, TCAIM, EME1, NEDD1, PTTG2, SFRP4, NFRKB, PLAG1, KANSL1-AS1, PBLD, IHO1,
HMGB3P30, ZSCAN5B, FAM225B, CRYZ, SLC9B1P1, MMP14, FDXR, HEXA, METTL15, TP53TG1, IFT46, TTC8, ACADL, AS3MT, FOXM1, C4orf46, SLC9B1, TMEM234, NES, BARD1, LRRC75B, GLT8D2, CDIP1, NUP107, SNTB2,
STARD9, ACSF2, DNAH7, CCDC136, FGFRL1, PIAS3, LAMA1, DERL2, SALL3, DHRS1, SPATA45, UBA7, BATF2, IRF9, ZFX, VN1R1, POLR1C, HMSD, NUBP1, SMIM7, CIAO2A, OCSTAMP, PTTG1, BOC, RIDA,
TCHP, UEVLD, MCAM, USP18, GLTP, TSPAN3, DNAH11, DECR1, TYW3, CDCA3, VKORC1, CAD, FILIP1, HMGB2, TMTC3, PTPN13, TGIF1, PSAT1, PON2, RGN, RPS27L, PLPP5, LSM2, UFSP2, LRR1,
EMC6, H1-2, MANF, FGF2, PAN2, FOXN4, OR8K5, PLK1, NIPSNAP2, PCLAF, OSTCP2, UTP23, KDM3B, CAGE1, BROX, LGALS3, BTN3A3, CATSPER3, POGLUT3, GCA, ZNF217, PEX2, ANAPC16, KIAA0319L, CHCHD2,
SEPTIN11, CHCHD5, SLC25A5P1, POC1A, FKBP9P1, NEK11, DAND5, FMO4, CCNB2, IL5RA, IFI44L, MRPS18B, BCAR3, TMEM134, DHRSX, IVD, BORA, IFNAR1, CNKSR3, DVL2, METTL17, SMARCAL1, KATNAL2, HCG27, TACC3,
ANKHD1-EIF4EBP3, HNRNPM, FAF2, SPATA13, C10orf105, RNF141, POLR2D, ITFG2, PPP4C, RCC2, RNASE4, CRIPT, ELF1, SPRING1, BBOX1, PAX6, LMNA, ALDH2, ZBBX, TMEM139, TMEM41A, TYW1B, FUZ, CA13, WDR45B,
ENTR1P2, PHF10, KRI1, CEP72, LEPROT, DLL1, LOC388849, PARP12, METTL1, RPLP1, PKMYT1, GSX2, BUD13, DSG2, MORN1, PTTG3P, LARS2, KCNJ2-AS1, MRPL17, PRSS33, SERPINH1, HSD17B4, RARRES1, BTBD17, KIF23,
BLOC1S5, PPP4R3A, COPB2, RBM12B, CCDC102A, DRC8, HMGN3, E2F8, HSPA14, CCDC71L, CMTR2, L1TD1, FHAD1, GPRC5B, ORAI1, GPX8, DHFR2, CFAP47

Low expression (20):
- KIF12 (kinesin family member 12)
- RABEP1 (rabaptin, RAB GTPase binding effector protein 1)
- SLC35G5 (solute carrier family 35 member G5)
- ALS2CL (ALS2 C-terminal like)
- REG3G (regenerating family member 3 gamma)
- ADAD2 (adenosine deaminase domain containing 2)
- RUNDC3B (RUN domain containing 3B)
- TP53TG3 (TP53 target 3)
- RASD2 (RASD family member 2)
- TRAK2 (trafficking kinesin protein 2)
- CAV3 (caveolin 3)
- ATP4B (ATPase H+/K+ transporting subunit beta)
- NLK (nemo like kinase)
- PLK3 (polo like kinase 3)
- ADCY5 (adenylate cyclase 5)
- ZNF565 (zinc finger protein 565)
- WDR7 (WD repeat domain 7)
- NYAP2 (neuronal tyrosine-phosphorylated phosphoinositide-3-kinase adaptor 2)
- NOXO1 (NADPH oxidase organizer 1)
- NMRK1 (nicotinamide riboside kinase 1)

Gene set: VZ in posterior parahippocampal cortex
